Organism: Homo sapiens
Source: Probes & Drugs

Targets (5):
- KIT (KIT proto-oncogene, receptor tyrosine kinase): biochemical pActivity 6.72
- JAK2 (Janus kinase 2): biochemical pActivity 7.53; cellular pActivity 6.57
- JAK3 (Janus kinase 3): biochemical pActivity 8.24; cellular pActivity 5.82
- ALK (ALK receptor tyrosine kinase): biochemical pActivity 7.77
- MAP4K2 (mitogen-activated protein kinase kinase kinase kinase 2): biochemical pActivity 6.47

Compound: Atropisomer 1
